Disease: spondyloepimetaphyseal dysplasia, matrilin-3 type
Species: Homo sapiens
Database: GenCC gene-disease validity submissions
Identifier: MONDO:0012108

Genes (1):
- MATN3 (matrilin 3): limited (autosomal recessive, Ambry Genetics); limited (unknown, Labcorp Genetics (formerly Invitae)) PMID:14749384 PMID:15121775; supportive (autosomal recessive, Orphanet) PMID:15121775; strong (autosomal recessive, PanelApp Australia) PMID:11968079 PMID:14729835
